Organism: Sus scrofa
Source: Gene Ontology annotations
Aspect: biological process
Evidence codes: ISS sequence or structural similarity

Genes annotated directly (1):
- SOX9 (SRY-box transcription factor 9): involved in, ISS

GO term: metanephric nephron tubule formation
The developmental process pertaining to the initial formation of a metanephric nephron tubule from unspecified parts. A metanephric nephron tubule is an epithelial tube that is part of a nephron in the metanephros.
Identifier: GO:0072289
Parent terms: is a nephron tubule formation; is a metanephric tubule formation; part of metanephric nephron tubule morphogenesis
